negative regulation of cell activation
Homo sapiens, Harmonizome dataset GO Biological Process Annotations 2015

Any process that stops, prevents, or reduces the frequency, rate or extent of cell activation. (Gene Ontology, GO_0050866)

Link: http://amigo.geneontology.org/amigo/term/GO:0050866
Set type: biological process

Genes (135):
- ABR (ABR activator of RhoGEF and GTPase)
- ADAMTS18 (ADAM metallopeptidase with thrombospondin type 1 motif 18)
- ALOX12 (arachidonate 12-lipoxygenase, 12S type)
- APOE (apolipoprotein E)
- ATM (ATM serine/threonine kinase)
- AXL (AXL receptor tyrosine kinase)
- BANK1 (B cell scaffold protein with ankyrin repeats 1)
- BCL6 (BCL6 transcription repressor)
- BCR (BCR activator of RhoGEF and GTPase)
- BMP4 (bone morphogenetic protein 4)
- BPI (bactericidal permeability increasing protein)
- BTLA (B and T lymphocyte associated)
- BTN2A2 (butyrophilin subfamily 2 member A2)
- C1QTNF1 (C1q and TNF related 1)
- CASP3 (caspase 3)
- CBLB (Cbl proto-oncogene B)
- CCR2 (C-C motif chemokine receptor 2)
- CD274 (CD274 molecule)
- CD276 (CD276 molecule)
- CD300A (CD300a molecule)
- CD37 (CD37 molecule)
- CD74 (CD74 molecule)
- CEBPB (CCAAT enhancer binding protein beta)
- CNR1 (cannabinoid receptor 1)
- CNR2 (cannabinoid receptor 2)
- CTLA4 (cytotoxic T-lymphocyte associated protein 4)
- CYLD (CYLD lysine 63 deubiquitinase)
- DLG1 (discs large MAGUK scaffold protein 1)
- DTX1 (deltex E3 ubiquitin ligase 1)
- DUSP3 (dual specificity phosphatase 3)
- ERBB2 (erb-b2 receptor tyrosine kinase 2)
- F2 (coagulation factor II, thrombin)
- FAS (Fas cell surface death receptor)
- FBXO7 (F-box protein 7)
- FER (FER tyrosine kinase)
- FLT3 (fms related receptor tyrosine kinase 3)
- FOXF1 (forkhead box F1)
- FOXJ1 (forkhead box J1)
- FOXP3 (forkhead box P3)
- GAL (galanin and GMAP prepropeptide)
- GLI3 (GLI family zinc finger 3)
- GLMN (glomulin)
- GP5 (glycoprotein V platelet)
- GPER1 (G protein-coupled estrogen receptor 1)
- HLA-G (major histocompatibility complex, class I, G)
- HLX (H2.0 like homeobox)
- HMGB3 (high mobility group box 3)
- HMOX1 (heme oxygenase 1)
- ID2 (inhibitor of DNA binding 2)
- IDO1 (indoleamine 2,3-dioxygenase 1)
- IFNA2 (interferon alpha 2)
- IFNB1 (interferon beta 1)
- IFNL1 (interferon lambda 1)
- IHH (Indian hedgehog signaling molecule)
- IL10 (interleukin 10)
- IL2 (interleukin 2)
- IL20RB (interleukin 20 receptor subunit beta)
- IL2RA (interleukin 2 receptor subunit alpha)
- IL31RA (interleukin 31 receptor A)
- IL4 (interleukin 4)
- IL4R (interleukin 4 receptor)
- INHA (inhibin subunit alpha)
- INHBA (inhibin subunit beta A)
- IRF1 (interferon regulatory factor 1)
- ITCH (itchy E3 ubiquitin protein ligase)
- JAK3 (Janus kinase 3)
- LAG3 (lymphocyte activating 3)
- LAX1 (lymphocyte transmembrane adaptor 1)
- LGALS3 (galectin 3)
- LILRB1 (leukocyte immunoglobulin like receptor B1)
- LRRC32 (leucine rich repeat containing 32)
- LST1 (leukocyte specific transcript 1)
- LYN (LYN proto-oncogene, Src family tyrosine kinase)
- MERTK (MER proto-oncogene, tyrosine kinase)
- MICA (MHC class I polypeptide-related sequence A)
- MILR1 (mast cell immunoglobulin like receptor 1)
- MNDA (myeloid cell nuclear differentiation antigen)
- NDFIP1 (Nedd4 family interacting protein 1)
- NFKBID (NFKB inhibitor delta)
- NOS3 (nitric oxide synthase 3)
- NR1H3 (nuclear receptor subfamily 1 group H member 3)
- NRARP (NOTCH regulated ankyrin repeat protein)
- PAG1 (phosphoprotein membrane anchor with glycosphingolipid microdomains 1)
- PAWR (pro-apoptotic WT1 regulator)
- PDCD1LG2 (programmed cell death 1 ligand 2)
- PDE5A (phosphodiesterase 5A)
- PDGFA (platelet derived growth factor subunit A)
- PDGFB (platelet derived growth factor subunit B)
- PDGFRA (platelet derived growth factor receptor alpha)
- PELI1 (pellino E3 ubiquitin protein ligase 1)
- PGLYRP1 (peptidoglycan recognition protein 1)
- PGLYRP2 (peptidoglycan recognition protein 2)
- PGLYRP3 (peptidoglycan recognition protein 3)
- PGLYRP4 (peptidoglycan recognition protein 4)
- PRDM1 (PR/SET domain 1)
- PRKCD (protein kinase C delta)
- PRKG1 (protein kinase cGMP-dependent 1)
- PRNP (prion protein (Kanno blood group))
- PTPN2 (protein tyrosine phosphatase non-receptor type 2)
- PTPN22 (protein tyrosine phosphatase non-receptor type 22)
- PTPN6 (protein tyrosine phosphatase non-receptor type 6)
- RABGEF1 (RAB guanine nucleotide exchange factor 1)
- RC3H1 (ring finger and CCCH-type domains 1)
- RHBDD3 (rhomboid domain containing 3)
- SAMSN1 (SAM domain, SH3 domain and nuclear localization signals 1)
- SCGB1A1 (secretoglobin family 1A member 1)
- SERPINE2 (serpin family E member 2)
- SFRP1 (secreted frizzled related protein 1)
- SFTPD (surfactant protein D)
- SHH (sonic hedgehog signaling molecule)
- SLA2 (Src like adaptor 2)
- SOCS5 (suppressor of cytokine signaling 5)
- SOCS6 (suppressor of cytokine signaling 6)
- SOX11 (SRY-box transcription factor 11)
- TBC1D10C (TBC1 domain family member 10C)
- TFF2 (trefoil factor 2)
- TGFB1 (transforming growth factor beta 1)
- THBD (thrombomodulin)
- THOC1 (THO complex subunit 1)
- TIGIT (T cell immunoreceptor with Ig and ITIM domains)
- TIPE2 (TNF alpha induced protein 8 like 2)
- TNFAIP3 (TNF alpha induced protein 3)
- TNFRSF13B (TNF receptor superfamily member 13B)
- TNFRSF14 (TNF receptor superfamily member 14)
- TNFRSF21 (TNF receptor superfamily member 21)
- TNFSF4 (TNF superfamily member 4)
- TSPAN32 (tetraspanin 32)
- TYRO3 (TYRO3 protein tyrosine kinase)
- UBASH3B (ubiquitin associated and SH3 domain containing B)
- VSIG4 (V-set and immunoglobulin domain containing 4)
- VSIR (V-set immunoregulatory receptor)
- VTCN1 (V-set domain containing T cell activation inhibitor 1)
- XCL1 (X-C motif chemokine ligand 1)
- ZC3H12A (zinc finger CCCH-type containing 12A)
- ZC3H8 (zinc finger CCCH-type containing 8)
